COPI-coated vesicle budding
Sus scrofa, Gene Ontology annotations

The evagination of a Golgi membrane, resulting in formation of a COPI-coated vesicle.

Identifier: GO:0035964
Synonyms: COPI vesicle budding
Parent terms: is a vesicle budding from membrane; part of Golgi vesicle transport
Child terms with annotated genes: COPI coating of Golgi vesicle (4)
Aspect: biological process
Evidence codes: IEA electronic annotation

Genes annotated directly (2):
- ARF1 (ADP ribosylation factor 1): involved in, IEA
- TMED10 (transmembrane p24 trafficking protein 10): involved in, IEA

Further genes annotated to more specific terms (4):
- ARFGAP2 (ADP ribosylation factor GTPase activating protein 2)
- GBF1 (golgi brefeldin A resistant guanine nucleotide exchange factor 1)
- LOC100524609 (transmembrane emp24 domain-containing protein 9)
- TMED9 (transmembrane p24 trafficking protein 9)
